Organism: Danio rerio
Source: Gene Ontology annotations
Aspect: biological process
Evidence codes: IBA biological aspect of ancestor; IGI genetic interaction; IMP mutant phenotype; ISS sequence or structural similarity

Genes annotated directly (7):
- ins (preproinsulin): acts upstream of or within, IMP PMID:26658317
- insm1a (INSM transcriptional repressor 1a): involved in, ISS
- insm1b (INSM transcriptional repressor 1b): involved in, ISS
- nkx6-2 (NK6 homeobox 2): acts upstream of or within, IGI with ZFIN:ZDB-MRPHLNO-100609-7, ZFIN:ZDB-MRPHLNO-100610-1 PMID:20122912; IMP PMID:20122912
- pax6a (paired box 6a): involved in, IBA
- pax6b (paired box 6b): acts upstream of or within, IMP PMID:20177065; IMP PMID:32867764 | involved in, IBA
- rfx6 (regulatory factor X, 6): involved in, ISS

Further genes annotated to more specific terms (15):
ankrd55, cdkal1, dachb, dhps, fitm2, gcga, gck, glis3, hnf1ba, hnf4a, ide, isl1a, lepr, slc30a8, wfs1b

GO term: type B pancreatic cell differentiation
The process in which relatively unspecialized cells acquire specialized structural and/or functional features of a type B pancreatic cell. A type B pancreatic cell is a cell located towards center of the islets of Langerhans that secretes insulin.
Identifier: GO:0003309
Synonyms: pancreatic B cell differentiation; pancreatic beta cell differentiation
Parent terms: is a enteroendocrine cell differentiation; part of endocrine pancreas development
Child terms with annotated genes: type B pancreatic cell development (15)
